Organism: Caenorhabditis elegans
Source: Alliance of Genome Resources disease annotations
Evidence codes: IEA electronic annotation

Associated genes (7):
- dnc-1 (Dynactin subunit 1;Dynein associated protein domain-containing protein): implicated via orthology, IEA based on DCTN1 (Hsa)
- F35A5.1 (Titin-like): implicated via orthology, IEA based on NEFH (Hsa)
- sod-1 (Superoxide dismutase): implicated via orthology, IEA based on SOD1 (Hsa), Sod1 (Dme), Sod1 (Mmu)
- sod-2 (Superoxide dismutase): implicated via orthology, IEA based on Sod2 (Mmu)
- sod-3 (Superoxide dismutase): implicated via orthology, IEA based on Sod2 (Mmu)
- sod-5 (Superoxide dismutase): implicated via orthology, IEA based on SOD1 (Hsa), Sod1 (Dme), Sod1 (Mmu)
- vps-54 (Vacuolar protein sorting-associated protein 54): implicated via orthology, IEA based on Vps54 (Mmu)

Disease: amyotrophic lateral sclerosis type 1
An amyotrophic lateral sclerosis that has material basis in mutation in the SOD1 gene on chromosome 21. The most common type of familial ALS.
Identifier: DOID:0060193
Synonyms: ALS1; amyotrophic lateral sclerosis 1; FALS
Parent terms: is a autosomal dominant disease; is a autosomal recessive disease; is a amyotrophic lateral sclerosis
